Gene list: NCIH1299
Species: Homo sapiens
Database: Harmonizome dataset CCLE Cell Line Gene CNV Profiles
Set type: cell line
Association: gene-cell line associations by copy number variation of gene across cell lines
Measurement: copy number variation by microarray

High copy number (1461):
GABRA4, COX7B2, CLEC18B, GUF1, GNPDA2, YIPF7, GABRG1, GABRA2, OCIAD1, CYP2A7, OCIAD2, CWH43, SLC15A5, F2RL1, LOC283922, KCTD8, CYP2B7P, SMIM11, KCNE2, RCAN1, LINC01012, ZSWIM6, LOC154449, MIR4644, DLL1,
TBP, PDCD2, PSMB1, FAM120B, VDR, HDAC7, FRYL, NKAIN3, KCNE1, LINC01106, SLC2A13, KIF21A, REDIC1, ABCD2, LINC01289, MTFR1, LOC401463, BHLHE22, LINC00251, ARMC1, LINC00967, CRH, GXYLT1, PLEKHA8P1, YAF2,
ZCRB1, MIR124-2, MIR124-2HG, DBX2, RACGAP1P1, BRWD1, PDE7A, LRRK2, CYP7B1, HIP1, PTTG3P, SNHG6, SNORD87, MCMDC2, TCF24, COPS5, PPP1R42, RRS1, RRS1-DT, ADHFE1, PREX2, LINC01299, PRICKLE1, PPHLN1, PRSS16,
H4C9, LOC100270746, H2BC11, H2BC12, H2AC12, H2AC11, MIR3143, LINC00240, NELL2, ZNF221, ZNF226, TRIM55, DNAJC5B, LOC100505718, ALG10B, COMMD8, LOC286189, MIR548H4, DPP10, PSG7, ZNF322, C8orf44, VCPIP1, VXN, SGK3,
C8orf44-SGK3, MYBL1, DUSP6, GGH, TTPA, PSG2, PDZRN4, MIA-RAB4B, RAB4B-EGLN2, EGLN2, RAB4B, MIA, ADAMTS20, ANO6, IRAK4, PUS7L, TWF1, ZNF155, ZNF284, ZNF222, ZNF223, GUSBP2, PRDM14, HLA-DQB1, ZNF234,
MIR4698, PCED1B-AS1, PCED1B, ZNF45, LOC100505715, ZNF404, CSPP1, AMIGO2, NUMBL, COQ8B, ZNF233, EYA1, PPM1N, VASP, ITPKC, ACTMAP, SNRPA, FOSB, RTN2, OPA3, LOC100379224, ZNF225, ZNF224, C8orf34, TARP,
PSG6, MOS, GIPR, MIR330, EML2-AS1, MIR642B, MIR642A, EML2, SNRPD2, QPCTL, GPR4, PSG11, FBXO46, LOC388553, DMWD, SIX5, DMPK, CYP2A6, ZNF391, ZNF204P, VN1R10P, POM121L2, YTHDF3, ZNF230, ETHE1,
ZNF428, SRRM5, ZNF575, ZNF576, CADM4, IRGC, ZNF283, PLAUR, IRGQ, PINLYP, XRCC1, SLC38A4, ARFGEF1, ZNF227, CHCHD7, LINC00938, RPS20, SNORD54, ZNF112, ZNF235, CXCL17, CNFN, LIPE, CIC, PAFAH1B3,
MEGF8, TMEM145, PRR19, SLCO5A1, ATP10D, SOX17, TMEM117, CYP2A13, ERCC1, POLR1G, CYP2F1, B9D2, EXOSC5, TMEM91, KLC3, PSG1, ERCC2, LYPD3, PHLDB3, RSPH6A, ZNF180, DENND5B, ZNF184, LOC286190, TRAM1,
LACTB2, XKR9, TEX101, TMEM68, NCOA2, ZNF229, KCNN4, SMG9, SLC38A1, LYPD5, SCAF11, SLC48A1, CA8, RAB2A, CYP2G1P, LINC00968, CEACAM20, PENK, BPNT2, PRG1, CD177, ARID2, CEACAM1, GSK3A, ERF,
CEACAM8, ZNF526, MARK4, BLOC1S3, DEDD2, EXOC3L2, CKM, RP1, GRIK5, ZNF574, KRT16P2, CEBPD, TAS2R43, SULF1, AXL, MIR4323, LOC100505622, HNRNPUL1, CCDC97, POU2F2, PPP1R13L, B3GNT8, BCKDHA, ERICH4, DMAC2,
CEACAM7, TGFB1, CNGA1, NIPAL1, ATP6V1H, TXK, SBF1P1, UBXN2B, SLC6A10P, CYP7A1, CLXN, CYP2S1, TCEA1, RGS20, LOC100130298, LYN, LOC100507651, LOC286177, LINC00588, UBE2V2, TAPT1-AS1, ZBED11, CNTN1, TAPT1, SLC10A4,
FGFBP2, FGFBP1, RAPGEF3, ZAR1, ENDOU, RPAP3, SDCBP, SLC38A2, SLAIN2, FBXL5, TRAPPC6A, CLASRP, GEMIN7, ZNF296, PPP1R37, SDR16C5, NKPD1, GABRB1, MCM4, RABAC1, ATP1A3, MSC, TRPA1, LYPD4, DMRTC2,
ARHGEF1, RPS19, CD79A, CEACAM22P, PSG3, CEACAM3, PSG5, C1QTNF7, BLVRB, CEACAM5, CYP2B6, CEACAM21, CEACAM4, NFXL1, CORIN, CHD7, TGS1, BST1, CD38, SLIT2-IT1, XKR4, LYPLA1, PLAG1, SCAND3, QDPR,
CLRN2, NSMAF, FAM110B, LOC392232, LINC00293, PCMTD1, LINC01085, IGSF23, SERTAD3, PPDPFL, LOC100287846, LOC100132891, PRKDC, ZNF829, NCAPG, DCAF16, NPBWR1, PACRGL, MED28, GPX5, FAM184B, CC2D2A, OPRK1, LINC00602, LINC00473,
RPS6KA2-IT1, MIR1913, TBXT, TMEM132C, TOX, LTBP4, HSP90AB2P, PDE10A, CPEB2, CPEB2-DT, AFDN-DT, ALKAL1, CPNE3, ZC2HC1A, IL7, PKIA, LINC03103, LGI2, SEPSECS, SEPSECS-DT, CCDC149, RELB, PSKH2, APOC4-APOC2, APOC4,
APOC1P1, APOC2, CLPTM1, OR10C1, OR2H1, MAS1L, OR12D2, OR11A1, OR12D3, MIR4531, RAB6D, SERTAD1, HIPK4, PRX, PLD3, DHX15, LINC01120, ZSCAN23, GPX6, PRR18, SFT2D1, MPC1, LOC100289495, LCORL, MIR3939,
SMIM20, RNASET2, CAMK2D, TRIM27, LOC401242, CEACAM6, OR2B3, LOC100129636, ZNF311, OR2W1, OR2J3, MIR4470, CEP43, ZNF345, MIR573, UBE2W, CFC1, LY96, TMEM70, ELOC, LOC100505912, TERF1, PCAT19, SBSPON, DACT2,
MIR4275, CPNE8, PPARGC1A, RPL7, STAU2-AS1, PEX2, RDH10, TBC1D19, ZFHX4-AS1, STIM2, ZFHX4, LINC01558, RBIS, PI15, HEY1, FAAP24, CRISPLD1, E2F5, PI4K2B, CEP89, CA13, LRFN3, CA3, CA2, HCST,
TYROBP, LINC01097, LINC01096, NKX3-2, MIR5091, SHKBP1, CCR6, LDB2, LOC644669, OR5V1, C6orf118, MIR218-1, SOD3, APOC1, GPR31, PROM1, PVR, GABBR1, HLA-F, MOG, ZFP57, UBD, SNAI2, HLA-F-AS1, IFITM4P,
HLA-G, SNORD32B, OR2H2, LINC01015, LOC554223, HCG4, WWP1, RMDN1, FAM168B, PLEKHB2, NFKBID, NPHS1, APLP1, KIRREL2, ARHGEF4, C19orf47, MIR641, CCNP, TTC9B, GPR148, AMER3, ZNF565, ZNF146, FARS2, ZKSCAN4,
ZSCAN26, NKAPL, ZSCAN9, TOB2P1, ZNF568, OR14J1, ZSCAN12, PGBD1, LINC02089, JPH1, GDAP1, MIR5681A, MIR5681B, FLJ39080, MIR2052, CCKAR, RBPJ, SEL1L3, ZNF790-AS1, ASPH, SNX16, CHMP4C, SLC10A5, ZFAND1, IMPA1,
ZNF790, ARHGAP33, LOC728752, ADGRA3, ZNF567, GBA3, MC5R, KCNIP4-IT1, PDCD5, NUDT19, ANKRD27, RGS9BP, FFAR3, LOC100130301, STAU2, ANAPC4, PRH1-PRR4, SMOC2, STMN2, CLIP3, ALKBH6, SYNE4, SDHAF1, RHPN2, GPATCH1,
CA1, CNGB3, ZNF260, AKT2, RAB28, LOC400684, ZNF507, COX7A1, PROSER3, LIN37, HSPB6, U2AF1L4, PSENEN, IGFLR1, ATP6V0D2, APOE, CEACAM19, THBS2, MMP16, DCAF4L2, ZNF420, PRODH2, MIR4798, LOC440910, POTEE,
MAP3K10, TCP10L2, ZCCHC4, ZKSCAN3, ZSCAN31, OR2J2, CEACAM16, SLC34A2, FABP5, ZNF850, ZNF573, PMP2, ZNF566, SPTBN4, TDRD12, MIR4526, MIMS1, MAF, RNMT, HNF4G, LOC100294145, TAAR3P, TAAR1, TAAR2, BOD1L1,
THAP8, MRPS28, FLJ36777, GRPEL1, TADA2B, LOC100129931, CFAP184, MIR4454, FABP12, FABP4, FABP9, TTLL2, UNC93A, SLC7A9, SLC7A13, TBC1D14, TSLIG3C, RASGRP4, ZNF382, ZNF461, POLR2I, TBCB, CAPNS1, ZNF165, ZSCAN12P1,
PSG8, ZKSCAN8, ZSCAN16, MIR5190, H3C10, LOC100131289, H2BC13, H2BC14, H2AC13, H2AC14, H4C11, H4C12, H2BC15, H2AC15, KMT2B, TOMM40, NECTIN2, BCAM, LOC401010, LGALS4, AFAP1-AS1, AFAP1, CYP4F35P, EIF3K, CYP4F30P,
MAP4K1, TCP10L3, LOC644189, LOC644554, ZFP30, KRTDAP, WDR87, ZFP82, DMKN, TMEM147, LOC100506469, GAPDHS, SBSN, ZNF571, LINC00242, C6orf120, DYNLT2, PHF10, LINC00574, ERMARD, LOC100631378, WDR27, PSAPL1, LDLRAD4-AS1, CBLC,
BCL3, BRD2, HLA-DMA, HLA-DMB, FBL, MIR5708, ZNF781, ZNF607, MC2R, PAG1, TSHZ3, RB1CC1, GAPT, TAAR5, LIMCH1, CXADRP3, POTEC, TPD52, TSTD3P, ZNF529, UPK1A, UPK1A-AS1, ETV2, ZBTB32, COX6B1,
CNBD1, DTHD1, MRPS12, SARS2, FBXO17, MCHR2-AS1, SPRED3, GGN, PSMD8, DPY19L3, LAP3, PHOX2B, WDR62, DKFZp451B082, PACRG-AS1, CAHM, HNRNPL, RINL, MIR378D1, OR2B6, H1-5, H2AC16, H4C13, H3C11, HAUS5,
RBM42, LOC285484, WFS1, WDR88, JAKMIP1, CAPN12, LGALS7B, SMIM14, LGALS7, ZNF585A, NFKBIB, CCER2, ECH1, SIRT2, UGDH-AS1, LOC284412, ZNF383, ZNF585B, RYR1, LOC401127, UGDH, FFAR2, ATP4A, ZNF570, ZNF540,
ZNF571-AS1, ZNF793, LINC01587, EVC2, ZNF280D, PTTG2, ZNF546, PSMC4, ZNF780A, ZNF780B, FBXO27, ANKRD20A5P, HLA-DQB2, HLA-DQA2, LGALS14, CLC, LEUTX, DYRK1B, COQ3, CYTL1, MSX1, PNISR, USP45, PSMB8, TAP2,
PSMB8-AS1, PSMB9, TAP1, UCHL1, AKAP7, SMLR1, GPR63, NDUFAF4, NSG1, FAXC, SNORA33, SNORD101, SNORD100, RPS12, SLC18B1, VNN2, VNN3P, STX7, TAAR6, TAAR8, VNN1, TAAR9, MIR29A, MIR29B1, MRFAP1L1,
BLOC1S4, S100P, ZBTB10, LINC00662, EVC, STX18, LYAR, TMEM128, ZBTB49, LIAS, RPL9, SUPT5H, DLL3, TIMM50, LOC100129935, LGALS13, EID2B, EID2, SELENOV, ARAP2, CCNC, FHL5, UFL1, LGALS17A, LOC93622,
MAN2B2, MRFAP1, GARRE1, KCTD15, MCHR2, PLK2, KCNK6, YIF1B, C19orf33, CATSPERG, PRDM13, EPB41L2, PPP1R14A, SPINT2, DPF1, CLVS1, STX18-AS1, TMEM156, MIR574, KLHL5, H3C12, H2BC17, OR2B2, H2AC17, FAM114A1,
LGALS16, LOC100133461, LOC100134317, QKI, RUNX1, ACTN4, ARG1, PGCKA1, MIR3156-2, LOC100128682, ZNF875, PGM2, LIN28B-AS1, RELL1, MIR4274, TBC1D1, ZNF704, REXO1L1P, HLA-DOB, ADRA2C, SHISA3, LINC01013, MYCT1, VIP, NSUN7,
PLEKHG2, RPS16, PDS5A, LSM14A, WDR19, OTOP1, KLB, RFC1, MMS22L, ACP7, PDCD2L, KLHL32, CCN2, GPI, FAR2P2, CTAGE9, MED23, OR2A4, ENPP3, CHST8, SIPA1L3, PAK4, SPIDR, ZNF302, KLF3-AS1,
KLF3, CRMP1, TLR1, TLR6, TLR10, ZBTB2, ALG10, MIR4643, PCDH7, CEBPG, IYD, PEPD, POPDC1-AS1, POPDC3, FRMD1, PPP2R2C, HGC6.3, ZNF519, POPDC1, CFAP99, ST18, ZNF792, SCN1B, GRAMD1A, ZNF569,
ZNF527, HPN, FXYD3, FXYD7, FXYD1, LGI4, HPN-AS1, FAM187B, HCG23, POU3F2, BTNL2, MIR5196, CD22, FFAR1, FBXL4, TSG1, HLA-DRA, HAMP, USF2, RNF4, DCPH1, LINC00904, KIAA0232, TCF21, LINC01312,
EPHA7, BEND4, RGS17, FBXO5, MTRF1L, SYCN, NCCRP1, SIM1, LINC00326, MIR2113, GRXCR1, LRPAP1, AFDN, DCAF4L1, SLC30A9, TMEM33, CEBPA-DT, CEBPA, SCGB1B2P, WTIP, SCGB2B2, CFAP206, ENPP1, UBA2, SCGB2B3P,
LOC344967, PACRG, IMP4, VMA22, LOC400685, PTPN18, SLC75A1, NOP14-AS1, NOP14, ADD1, HTT-AS, GRK4, IFNL2, MIR4801, TBPL1, NWD2, AKAP12, NHSL1-AS1, OLIG3, LOC100507462, ABRACL, REPS1, CCDC28A, HECA, FXYD5,
PPP1R14C, KIF25, LINC00665, LDLRAD4, HACE1, MIR4464, ACOT1, MANEA, BACH2, MXD4, HAUS3, MIR4800, ZFYVE28, HGFAC, PREP, SLC2A12, LIN28B, LSR, MAG, MIR3145, HEBP2, LINC00955, NHSL1, RMND1, ZNF30,
AMD1, APBB2, GMFG, LRFN1, FAM86EP, CITED2, LOC645434, TNIP2, OPRM1, EPM2A, ATP8A1, FBXO30, SYNE1, LOC100507557, MIR4530, ZFP36, SHPRH, HDAC2, MED29, PAF1, SAMD4B, SNTG1, SLC7A10, RWDD1, LRP3,
ZNF599, ZNF181, MIR4802, LINC01590, LOC100132735, C6orf163, SMIM8, MIR3662, RAET1E-AS1, RAET1K, RAET1E, RAET1G, RAET1L, ULBP2, ULBP1, ULBP3, ECT2L, CALHM5, TMEM242, CALHM4, SLC35D3, NHEG1, LOC390705, IL20RA, TAS2R31,
ORC3, SNX3, AKIRIN2, KLRA1P, MAGOHB, TMED11P, RNF212, IFNL1, PBOV1, ARFGEF3, ANKRD30B, IPCEF1, HMGA1P7, TAS2R19, TSBP1, TAS2R10, TAS2R9, PRH1, PRR4, CTBP1-DT, LOC100130872, CTBP1, ZC3H12D, KATNA1, SUMO4,
PPIL4, SCML4, HS3ST5, ALDH8A1, GTF3C6, RPF2, FAM162B, IFNL3, KPNA5, ZUP1, GJA10, IL22RA2, RAB32, RSPH4A, MSANTD1, IFNGR1, SH3BP2, TXLNB, GPR6, CCDC170, LINC01010, FAM193A, RARS2, SLC35A1, HLA-C,
SORCS2, GSTM2P1, CHRNA9, HTT, RHOH, MOXD1, TAS2R8, TAS2R7, DOK7, FCGBP, CALHM6, TRAPPC3L, N4BP2, TSPYL1, HTR1E, TMEM175, GAK, MTRES1, DDO, GJB7, CGA, ZNF292, PRH2, TAS2R14, TAS2R13,
TAS2R20, TAS2R50, LRP11, SPON2, SCAF8, METTL24, ARMC2, SESN1, CEP57L1, LYRM2, CLDN20, TFB1M, MDN1, IDUA, SLC16A10, DGKQ, NR2E1, MAP3K7, CCDC162P, C2orf80, CD164, NUP43, HCG9, UVSSA, CRIPAK,
DSE, MARCKS, MROCKI, SPACA1, MUC21, MUC22, AGER, AGPAT1, PBX2, RNF5, GPSM3, NOTCH4, ADAT2, CNKSR3, PDE7B, CDC40, MTHFD1L, SGK1, WASF1, YBX3, COL10A1, TSPYL4, NT5DC1, EGFL8, TPI1P3,
HTRA3, TAB2, CDK19, ATG5, MIR3668, PRDM1, ATP5ME, SEC63, CASP8AP2, PDSS2, LOC100128176, OSTM1, SRSF12, PNRC1, SLC60A2, PIGG, PM20D2, GABRR1, TRIM40, TRIM10, TRIM15, RBM47, TRIM26, FGFRL1, SLC26A1,
HLA-L, KCNB2, SMPD2, MICAL1, PPIL6, BCLAF1, MTFR2, RPS6KA2, PERP, PCMT1, ZNF721, PPT2-EGFL8, PPT2, LOC100507547, PRRT1, FKBPL, LOC100130476, TNFAIP3, KLRC1, UBE2J1, RRAGD, RPP21, PEX3, LOC153910, GINM1,
UST, FUCA2, SLC22A16, HIVEP2, TRIM31, ASF1A, HMGN3-AS1, IRAK1BP1, ANKRD6, MCM9, MUCL3, ZFP14, FUT9, LOC100422737, C6orf15, PSORS1C2, CDSN, GTF2H5, HCG27, PSORS1C1, BEND3, POU5F1, TCF19, PSORS1C3, RNF39,
POLR1H, PPP1R11, VGLL2, RFX6, FIG4, CRYBG1, HLA-J, LINC00222, LOC285740, CCHCR1, GPRC6A, PRPF40A, KATNBL1P6, ZBTB24, GABRR2, LINC02880, GPR78, KIF26A, ASPG, MIR203A, MIR203B, ZNF141, SH3TC1, RNGTT, POLR1HASP,
SERAC1, SOBP, LYPD6, FOXO3, ZNF876P, ADGB, SOD2, MIR548B, NOX3, ASPNAT, QRSL1, ACOX3, RTN4IP1, PCGF3, MYL5, SLC49A3, PDE6B, MAEA, TRMT44, VTA1, GRIK2, MAP7, WTAP, TAGAP, RSPH3,
MECOM, MRPL18, TCP1, SNORA29, SNORA20, ACAT2, LOC100129518, SNHG5, SNORD50A, SNORD50B, MIR3692, ATP5MJ, TDRD9, RD3L, LETM1, PPP1R13B-DT, EYA4, ARL5A, TMEM129, SLBP, FAM53A, PHIP, HMGN3, ADGRG6, GTF2H4,
MIR4640, DDR1, DYNLT1, SFTA2, VARS2, NR0B1, LOC650293, HMX1, TULP4, SMPD4, MZT2B, TUBA3E, RALYL, NUS1, RNF217-AS1, ZNF732, ROS1, CPZ, AFG1L, NMBR, STK32B, TRAF3IP2-AS1, TRAF3IP2, MMADHC, SYNJ2-IT1,
MIR4466, WHAMMP3, LOC285762, NELFA, MIR943, SCARNA22, GRM1, NICOL1, SNX9, MIR4465, MICA, SNX14, SYNCRIP, LINC02901, RFPL4B, RGS12, RIPPLY2, REV3L, CEP162, STX11, MRAP2, LINC01277, TIAM2, STXBP5, MAS1,
TNXA, FNDC1, CYP21A1P, CYP21A2, PNLDC1, SLC22A2, C4B, DXO, WHR1, C4B_2, C4A, LPAL2, AIRN, LATS1, SKIC2, MIR1236, NELFE, TBX18, MDC1, IGF2R, LOC729603, SLC22A1, SLC22A3, LCA5, TUBB,
HDDC2, LOC100287632, LTA, MAP3K5, OSTCP1, MAGEB2, MAGEB3, MAGEB1, MAGEB4, POLN, ARL6IP6

Low copy number (805):
SIK1, ANO10, CADM2, ABHD17C, MIR1281, ANXA7, LINC00313, OLFML1, CEMIP, MIR549A, UBE2E1, MESD, TLNRD1, NKIRAS1, HSF2BP, CFAP70, CT45A3, LINC00319, CT45A5, CT45A6, RPL15, MIR4514, NPL, GPC6-AS2, PTMA,
LINC01061, SUN3, HUS1, C7orf57, PKD1L1-AS1, UPP1, LINC00525, LINC02902, TNS3, RAPH1, ABI2, MIR3714, PLCL2, DENND5A, JMJD1C-AS1, REEP3, LOC645513, MYOZ2, FABP2, ARLN, ACAD10, RASAL2, BTC, BRAP, SAGE1,
TP53, MAD2L1, METTL14, ANXA5, PP12613, SMIM43, USP53, PDE5A, SSH2, TMEM41B, ARL13A, RGS16, ZNF490, KIAA1328, EP300, TUBBP5, PIK3CA, ANKRD17, BHLHE40, PSG10P, LOC100289650, EGOT, GPAT4, MIR924HG, PTPRT,
PRDM5, LOC100132215, OTX1, MDH1, ADAP1, BHLHE40-AS1, HSPG2, RHOA, GPC5, PKD1L1, PCDHGC3, PCDHGC5, PCDHGC4, GSTTP2, JMJD1C, PGA5, TNIP3, EHBP1, DBIL5P2, R3HDM1, INPP4B, TRIM39, TRIM39-RPP21, LRP5L, SYNPO2,
EDEM1, SMYD3, SUMF1, HCG17, HCG18, TP53AIP1, ARL8B, PRKG1, PCDHGA2, PCDHGA8, PCDHGB7, PCDHGB6, PCDHGB4, PCDHGA3, PCDHGB1, PCDHGB2, PCDHGB3, PCDHGB5, PCDHGA5, PCDHGA4, PCDHGA7, PCDHGA6, PCDHGA1, PCDHGA9, PCDHGA11,
PCDHGA12, PCDHGA10, FBXL7, NDNF, DGKH, SPOCK1, ZNF429, LOC391322, GSTT1, WDPCP, MIR548Q, TCAP, PNMT, STARD3, PGAP3, MIR4728, MIEN1, NEUROD2, PPP1R1B, ZNF281, ASCL5, KLHL12, ADIPOR1, TMEM183A, RABIF,
CYB5R1, MGAT4EP, PCAT6, ADORA1, LINC00260, CHIT1, CHI3L1, LAX1, SNORA77, BTG2, BTG2-DT, PRELP, ZC3H11A, OPTC, ZBED6, FMOD, SNRPE, PTPN7, GPR37L1, ARL8A, TMEM200A, DUSP3, SOST, CFAP97D1, ETV4,
DHX8, DDX59, KDM5B, LINC00628, GRB7, CDK12, CD300LG, UBE2T, PTPRVP, LGR6, ZPBP2, GSDMB, CCNQP1, MPP3, TMEM9, GPR25, INAVA, CACNA1S, KIF21B, PKP1, IGFN1, LAD1, LOC148709, MYOG, ATP2B4,
ZBTB46, MDM4, LINC00303, SOX13, GOLT1A, KISS1, ETNK2, REN, RGS18, BCAS1, MEOX1, MIR2117, PHLDA3, ARL4D, KIF14, CAMSAP2, PIK3C2B, ODR4, TPR, PRG4, OCLM, PTGS2, TMEM81, RBBP5, ARSF,
TMEM101, NAGS, FAM215A, MPP2, PPY, TMCC2, MIR5191, RPS10P7, KRTAP9-9, IKZF3, ORMDL3, LINC00862, CFHR2, STAC2, CACNB1, RPL19, ARL5C, MED1, TNNT2, TNNI1, TCF12, PEX14, SLC45A3, NUCKS1, LEMD1-AS1,
ELK4, SLC60A1, CDK18, LOC284578, NUAK2, LOC284581, RAB29, SLC41A1, IVNS1ABP, GS1-279B7.1, EDEM3, RNF2, TRMT1L, QRFPR, PDC, DSTYK, CNTN2, PPP1R12B, KRTAP4-5, KRTAP4-6, KRTAP4-2, KRTAP4-4, KRTAP4-3, KRTAP4-1, KRTAP4-9,
KRT10-AS1, KRT23, KRT20, KRT12, KRT39, KRT10, KRT28, KRTAP3-1, KRT40, KRTAP3-2, KRTAP3-3, KRTAP1-5, KRTAP9-2, KRTAP9-4, KRT26, KRT25, GJD3, KRT27, SMARCE1, KRT222, IGFBP4, LSM12, PYY, G6PC3, HDAC5,
SHISA4, ASB16, ASB16-AS1, HROB, TMUB2, ATXN7L3, UBTF, LRRC3C, GSDMA, PSMD3, CSF3, B3GALT2, CSTF2T, STX6, ASPM, ZBTB41, LRRC37A11P, FBXO47, ABLIM2, TSEN15, MIR3121, FLJ23867, PLXDC1, IER5, C1orf53,
LHX9, LINC01699, MIR181B1, MIR181A1, RNPEP, MIR135B, MYBPH, NR5A2, ELF3, MRPL45, GPR179, LRRN2, KLHDC8A, SLC26A9, PM20D1, PPFIA4, ANXA2, RGS8, TIMM17A, PLA2G4A, FOXN3, RUNDC3A, SLC25A39, FAM171A2, KLF7,
GRN, KRTAP9-1, KRTAP4-12, KRTAP4-8, KRTAP1-3, KRTAP4-7, TNS4, NR1D1, CCR7, FBXL20, PIP4K2B, SNORA21, SPMAP1, CWC25, MIR4727, MIR1231, IPO9, SLC4A1, TOR3A, SHCBP1L, MIR4735, KRTAP9-8, RGS21, PSD2, PSMB3,
TOR1AIP2, MIR4734, MIR4726, F13B, PCGF2, LASP1NB, LHX4-AS1, LOC100131347, MLLT6, CISD3, COLGALT2, SMG7, ARPC5, SMG7-AS1, NCF2, APOBEC4, ACBD6, C1orf21, MIPEP, CEP350, PTPRC, ATP6V1G3, KRTAP17-1, KRTAP16-1, LEMD1,
EPOP, SOCS7, RUMY1, KRT38, LOC100505782, KRT31, KRT34, CDC6, RARA, LOC284648, TOP2A, THRA, KRT24, RAPGEFL1, RPL23, FAM20B, KRT37, LINC00910, DHX9, RGS13, MED24, RGS1, MR1, EIF1, GAST,
RGL1, ZNF648, RNASEL, QSOX1, RASAL2-AS1, KRT33A, AVPR1B, KRT35, KRT32, KRT36, KRT17, KRT42P, CFH, KRT16, KRT19, KRT13, KRT15, HAP1, HMCN1, WIPF2, LMOD1, KRTAP4-11, MSL1, CASC3, LINC01194,
NAV1, ANGPTL1, LAMC1, RGS2, FKBP10, P3H4, JUP, ODAD4, CRB1, CFHR5, TEDDM1, GLUL, LINC00272, RGSL1, TOR1AIP1, SEC16B, IQSEC1, NPHS2, BRINP3, NT5C3B, KLHL10, KLHL11, IL24, FCMR, FCAMR,
PIGR, SRGAP2, TEX35, C1orf220, MIR4424, KRT14, KRT9, CNTD1, WNK4, VPS25, COA3, AOC2, AOC3, RAMP2-AS1, BECN1, RAMP2, PSME3, ARHGAP22, SYTL5, KCNT2, EYS, RALGPS2, GLRX2, CNP, NKIRAS2,
DNAJC7, ZNF385C, KRTAP9-3, GHDC, LOC440434, LOC730102, NEK7, ACLY, SRCIN1, DYRK3, YOD1, PFKFB2, RASSF5, CD55, C4BPA, C4BPB, IL10, IKBKE, SEC24D, MIR1278, TMEM106A, CCDC200, NBR1, LINC00974, MIR488,
PPP1R15B, C1orf116, LASP1, LAMC2, RO60, HSPB9, KAT2A, DHX58, KCNH4, HCRT, DUSP14, STAT5B, KIAA1614, C17orf78, RAB5C, DENND1B, ARHGAP23, IL20, RHEX, NBR2, PTGES3L, IFI35, VAT1, AARSD1, RPL27,
PTGES3L-AARSD1, RND2, G6PC1, GPC6, BOK-AS1, ADAM5, NFASC, KRTAP1-1, HSD17B1, NAGLU, CNTNAP1, TUBG2, PLEKHH3, CCR10, COASY, MLX, PSMC3IP, TUBG1, EZH1, CAVIN1, HNF1B, DDX52, APP, FAM163A, LHX1,
YWHAEP7, UCHL5, LHX4, CACNA1E, ADAM3A, MAPKAPK2, CR2, IL19, FEM1A, RUNDC1, AOC4P, LINC00671, CSRP1, SYT2, KCNIP1, PGA3, MIR5010, RETREG3, ITPR1, SYNRG, STAT3, MIR2909, KRT33B, MIR181A1HG, CD34,
BRINP2, ABCA13, LOC440704, PGA4, ABL2, ATP6V0A1, AATF, STAT5A, NMNAT2, MIR29C, MIR29B2, LOC148696, DEGS1, FBXO28, SLC2A9, TDRD5, GSTM2, MRM1, DHRS11, MIR205HG, MIR205, NEGR1-IT1, MIR4742, WDR26, CNIH4,
PAPPA2, ASTN1, CAPN8, LBR, UBE2K, CCDC185, DIAPH2, PIGW, GGNBP2, C1orf74, TRAF3IP3, AIDA, FAM177B, MIA3, BROX, TAF1A, HHIPL2, IRF6, G0S2, HSD11B1, LINC02817, MIR320B2, ZNHIT3, PLXNA2, DUSP10,
MIR664A, SNORA36B, IARS2, MIR194-1, MIR215, CCL16, CCL23, CCL15, CCL18, CCL3, SDE2, PYCR2, LEFTY2, LEFTY1, LIN9, ACBD3, MIXL1, STUM, SERTAD4, SERTAD4-AS1, HLX, LYPLAL1, LINC00467, NVL, TP53BP2,
CD46, MIR4260, COL4A5, NENF, BATF3, PSMD10, PLEKHA6, PRPS1, DNAAF6, RBM41, RNF187, ABCB10, DUSP5P1, ACTA1, NUP133, CAPN2, NEK2, BLMH, NSRP1, SLC6A4, MIR423, MIR3184, TBC1D29P, SLC30A10, BPNT1,
PACC1, PPP2R5A, SNORA16B, NLE1, FNDC8, RAD51D, SLFN12L, SLFN14, SNORD7, PEX12, UTP25, TMEM98, LINC00210, LYZL6, HEATR9, CCL5, CCL14, CCL15-CCL14, COP1, PRSS38, WNT3A, ARF1, MIR3620, C1orf35, MRPL55,
SNAP47, WNT9A, GJC2, GUK1, MIR5008, IBA57, JMJD4, LOC100130093, ZNF847P, H3-3A, ITPKB, PSEN2, RD3, TRAF5, MIR1912, SNORA35, MIR1911, MIR1264, MIR1298, MIR448, MIR764, IL13RA2, LUZP4, TGFB2-AS1, RRP15,
SRP9, KRTAP2-4, RPA4, CTSE, DTL, MIR3122, TRPC5OS, IRS4, SLC35G3, UNC45B, GOSR1, GARIN4, ATF3, VSIG1, TEX13B, TSC22D3, SWT1, TRIM17, H2AC25, H3-4, MIR4666A, H2BC26, TAF5L, RAB4A, SPHAR,
CCSAP, SLC30A1, TMIGD1, EPRS1, CCT6B, ZNF830, LIG3, RAD51L3-RFFL, RFFL, LOC653513, PFN1P2, RCOR3, CAMK1G, CCL11, CCL8, NBPF9, RDM1, TMEM132E-DT, NIBAN1, MTARC1, LYPLAL1-AS1, XPR1, CCL2, KRTAP2-3, CDC14C,
IDS, SH3GL1P2, FLVCR1-DT, CR1L, URB2
